# CCBL2

Organism: Homo sapiens
Source: miEAA, NPInter mature

microRNAs (13):
- hsa-miR-125a-3p
- hsa-miR-1302
- hsa-miR-26a-2-3p
- hsa-miR-27a-3p
- hsa-miR-27b-3p
- hsa-miR-4261
- hsa-miR-4298
- hsa-miR-4323
- hsa-miR-4328
- hsa-miR-552-3p
- hsa-miR-7-1-3p
- hsa-miR-7-2-3p
- hsa-miR-873-5p
